Organism: Homo sapiens
Source: Harmonizome dataset ENCODE Transcription Factor Targets (part 1 of 3)
Set type: transcription factor
Association: target gene-transcription factor associations by binding of transcription factor near transcription start site of gene
Measurement: transcription factor DNA-binding by ChIP-seq

Genes (9001):
A2ML1, AAAS, AACS, AADAT, AAGAB, AAMDC, AAMP, AANAT, AAR2, AARS1, AARS2, AARSD1, AASDH, AASDHPPT, AASS, AATF, ABCA1, ABCA11P, ABCA15P, ABCA17P, ABCA3, ABCA7, ABCB10, ABCB6, ABCB8,
ABCB9, ABCC4, ABCC5, ABCD4, ABCE1, ABCF2, ABCF3, ABHD1, ABHD10, ABHD11, ABHD13, ABHD14A, ABHD14A-ACY1, ABHD14B, ABHD17B, ABHD18, ABHD2, ABHD5, ABHD8, ABI1, ABI2, ABL1, ABLIM2, ABLIM3, ABRAXAS1,
ABRAXAS2, ABT1, ABTB2, ABTB3, ACAA1, ACAA2, ACACA, ACAD11, ACAD8, ACAD9, ACADM, ACADS, ACADSB, ACADVL, ACAP2, ACAP3, ACAT1, ACAT2, ACBD3, ACBD4, ACBD6, ACBD7, ACCS, ACD, ACER2,
ACER3, ACIN1, ACLY, ACO1, ACO2, ACOT13, ACOT7, ACOT8, ACOX1, ACOX3, ACP1, ACP2, ACRBP, ACSL3, ACSS2, ACTB, ACTG1, ACTL10, ACTL6A, ACTL6B, ACTMAP, ACTN1, ACTN3, ACTN4, ACTR10,
ACTR1A, ACTR1B, ACTR2, ACTR3, ACTR5, ACTR8, ACTRT3, ACVR1C, ACVR2B, ACYP1, ACYP2, ADAM10, ADAM15, ADAM17, ADAM9, ADAMTS1, ADAMTS10, ADAMTS15, ADAMTS17, ADAMTS2, ADAMTSL5, ADAR, ADAT1, ADAT2, ADAT3,
ADCK1, ADCK5, ADCYAP1, ADD1, ADD2, ADD3, ADGRD2, ADGRF3, ADGRL1, ADGRL2, ADGRV1, ADH5, ADHFE1, ADI1, ADIPOR1, ADIPOR2, ADIRF, ADISSP, ADK, ADM, ADM2, ADM5, ADNP, ADNP2, ADO,
ADPGK, ADPRM, ADPRS, ADRA1D, ADRA2A, ADRB3, ADRM1, ADSL, ADSS1, ADSS2, AEN, AFAP1, AFDN, AFDN-DT, AFF1, AFF4, AFG1L, AFG2A, AFG2B, AFG3L1P, AFG3L2, AFMID, AFTPH, AGA, AGBL5,
AGFG2, AGK, AGMAT, AGO1, AGO2, AGO3, AGPAT1, AGPAT4, AGPAT5, AGRN, AGTPBP1, AGTRAP, AHCTF1, AHCYL1, AHCYL2, AHI1, AHI1-DT, AHR, AHSA1, AHSA2P, AIDA, AIFM1, AIMP1, AIMP2, AIP,
AIRIM, AJM1, AJUBA, AK2, AK8, AK9, AKAP1, AKAP10, AKAP11, AKAP12, AKAP17A, AKAP7, AKAP8, AKAP8L, AKIP1, AKIRIN1, AKIRIN2, AKR1A1, AKR7A2, AKT1S1, AKT2, AKTIP, ALAD, ALAS1, ALCAM,
ALDH16A1, ALDH18A1, ALDH1A2, ALDH1B1, ALDH1L2, ALDH2, ALDH3A2, ALDH4A1, ALDH6A1, ALDH7A1, ALDOA, ALDOC, ALG1, ALG10, ALG10B, ALG11, ALG12, ALG2, ALG3, ALG5, ALG6, ALG8, ALKBH2, ALKBH3, ALKBH4,
ALKBH5, ALKBH6, ALKBH7, ALKBH8, ALOXE3, ALPL, ALS2, ALX1, ALYREF, AMACR, AMD1, AMDHD2, AMIGO3, AMN1, AMOTL1, AMOTL2, AMPD2, AMPH, AMT, AMZ2, AMZ2P1, ANAPC1, ANAPC10, ANAPC11, ANAPC13,
ANAPC15, ANAPC16, ANAPC2, ANAPC5, ANAPC7, ANGEL1, ANGEL2, ANGPTL2, ANGPTL5, ANK1, ANK2, ANKAR, ANKEF1, ANKFY1, ANKHD1, ANKHD1-EIF4EBP3, ANKIB1, ANKK1, ANKLE1, ANKLE2, ANKMY1, ANKMY2, ANKRA2, ANKRD10, ANKRD11,
ANKRD12, ANKRD13A, ANKRD13B, ANKRD13C, ANKRD13C-DT, ANKRD13D, ANKRD16, ANKRD17, ANKRD18A, ANKRD19P, ANKRD24, ANKRD26, ANKRD27, ANKRD30BL, ANKRD31, ANKRD34C, ANKRD35, ANKRD37, ANKRD39, ANKRD40, ANKRD45, ANKRD49, ANKRD50, ANKRD52, ANKRD54,
ANKRD9, ANKS1A, ANKS3, ANKS6, ANKZF1, ANLN, ANO10, ANO8, ANP32A, ANP32E, ANTKMT, ANXA11, ANXA6, ANXA7, AOPEP, AOX1, AP1AR, AP1B1, AP1G1, AP1G2, AP1M1, AP1M2, AP1S1, AP2A1, AP2B1,
AP2M1, AP2S1, AP3B1, AP3B2, AP3D1, AP3M1, AP3M2, AP3S1, AP3S2, AP4B1, AP4E1, AP4M1, AP4S1, AP5S1, AP5Z1, APAF1, APBA1, APBA3, APBB2, APBB3, APC, APEH, APEX1, APH1A, APH1B,
APIP, APLF, APLP1, APLP2, APMAP, APOA1, APOE, APOL2, APOM, APOO, APOOL, APPL1, APPL2, APRT, APTX, AQR, ARAF, ARAP1, ARC, AREL1, ARF1, ARF3, ARF4, ARF5, ARF6,
ARFGAP2, ARFGAP3, ARFGEF2, ARFIP1, ARFIP2, ARG2, ARGLU1, ARHGAP1, ARHGAP11A, ARHGAP11B, ARHGAP12, ARHGAP19, ARHGAP19-SLIT1, ARHGAP21, ARHGAP22, ARHGAP26, ARHGAP27, ARHGAP33, ARHGAP5, ARHGAP5-AS1, ARHGDIA, ARHGEF1, ARHGEF10, ARHGEF10L, ARHGEF12,
ARHGEF17, ARHGEF18, ARHGEF19, ARHGEF2, ARHGEF26, ARHGEF26-AS1, ARHGEF39, ARID1A, ARID2, ARID3A, ARID4A, ARID4B, ARID5A, ARIH1, ARIH2, ARIH2OS, ARK2N, ARL1, ARL13B, ARL14EP, ARL15, ARL16, ARL2, ARL2-SNX15, ARL2BP,
ARL3, ARL4A, ARL5A, ARL5B, ARL6, ARL6IP1, ARL6IP6, ARMC10, ARMC2, ARMC5, ARMC6, ARMC7, ARMC8, ARMH1, ARMH3, ARNT, ARPC1A, ARPC2, ARPC3, ARPC4, ARPC4-TTLL3, ARPC5, ARPC5L, ARRB2, ARRDC1,
ARRDC1-AS1, ARRDC3, ARSA, ARSI, ARSK, ART5, ARTN, ARV1, ARVCF, ASAH1, ASAH2B, ASAP2, ASAP3, ASB16-AS1, ASB3, ASB6, ASB7, ASB8, ASCC1, ASCC2, ASF1A, ASF1B, ASH1L, ASH2L, ASIC1,
ASL, ASMTL-AS1, ASNS, ASNSD1, ASPH, ASPHD1, ASPM, ASPSCR1, ASXL1, ASXL2, ATAD1, ATAD2, ATAD2B, ATAD3A, ATAD3B, ATAD5, ATE1, ATF1, ATF2, ATF4, ATF5, ATF6B, ATF7, ATF7IP, ATF7IP2,
ATG10, ATG101, ATG12, ATG13, ATG14, ATG16L1, ATG16L2, ATG2A, ATG2B, ATG3, ATG4B, ATG4C, ATG4D, ATG5, ATG7, ATG9A, ATIC, ATL1, ATL2, ATL3, ATM, ATN1, ATOH8, ATOSB, ATOX1,
ATP10D, ATP13A1, ATP1A1, ATP1A3, ATP1B1, ATP1B3, ATP23, ATP2A1, ATP2A2, ATP2B4, ATP2C2, ATP5F1A, ATP5F1B, ATP5F1C, ATP5F1D, ATP5F1E, ATP5MC1, ATP5MC2, ATP5MC3, ATP5ME, ATP5MF, ATP5MF-PTCD1, ATP5MG, ATP5MJ, ATP5MK,
ATP5PD, ATP5PF, ATP5PO, ATP6V0A1, ATP6V0A2, ATP6V0B, ATP6V0C, ATP6V0CP3, ATP6V0D1, ATP6V0E1, ATP6V0E2, ATP6V1A, ATP6V1B2, ATP6V1C1, ATP6V1D, ATP6V1E1, ATP6V1F, ATP6V1G1, ATP6V1G2, ATP6V1H, ATP7B, ATP8A1, ATP8B3, ATP8B5P, ATP9B,
ATPAF2, ATPSCKMT, ATR, ATRAID, ATRIP, ATRN, ATXN1L, ATXN2, ATXN2L, ATXN7L1, ATXN7L2, ATXN7L3B, AUNIP, AUP1, AURKA, AURKAIP1, AURKB, AVL9, AVPI1, AXDND1, AXIN1, AXIN2, AXL, AZI2, AZIN1,
B3GALNT2, B3GALT4, B3GALT6, B3GAT2, B3GAT3, B3GNT1, B3GNT9, B4GALT3, B4GALT5, B4GALT7, B9D1, B9D2, BABAM1, BABAM2, BACC1, BACE1, BAD, BAG1, BAG3, BAG4, BAG5, BAHD1, BAIAP2, BAIAP2L1, BAIAP3,
BAK1, BAMBI, BANF1, BANK1, BANP, BAP1, BARD1, BARHL1, BASP1, BASP1-AS1, BATF3, BAX, BAZ1B, BAZ2A, BAZ2B, BBIP1, BBLN, BBS1, BBS10, BBS12, BBS4, BBS5, BBS7, BBX, BCAM,
BCAR1, BCAS2, BCAS3, BCAT1, BCAT2, BCCIP, BCKDHA, BCKDHB, BCL10, BCL11B, BCL2L1, BCL2L11, BCL2L12, BCL2L13, BCL2L2, BCL2L2-PABPN1, BCL3, BCL6, BCL6B, BCL7B, BCL9, BCL9L, BCLAF1, BDNF-AS, BECN1,
BEND3, BEND6, BET1, BET1L, BEX4, BFAR, BICD2, BICDL1, BICDL3P, BICRA, BIN3, BIRC5, BIRC6, BKGD, BLCAP, BLM, BLOC1S1, BLOC1S1-RDH5, BLOC1S2, BLOC1S3, BLOC1S4, BLOC1S5, BLOC1S5-TXNDC5, BLOC1S6, BLTP2,
BLTP3B, BLVRB, BLZF1, BMF, BMP2K, BMP6, BMP8A, BMPR1A, BMPR2, BMS1, BMS1P4, BNIP1, BNIP2, BNIP3, BNIP3L, BOD1, BOD1L1, BOLA1, BOLA3, BOLA3-DT, BOP1, BORCS5, BORCS6, BORCS7, BORCS7-ASMT,
BORCS8, BORCS8-MEF2B, BPGM, BPHL, BPNT1, BPTF, BRAF, BRAT1, BRCA1, BRCA2, BRD10, BRD3, BRD3OS, BRD8, BRF2, BRI3, BRI3BP, BRIP1, BRIX1, BRME1, BRMS1, BRMS1L, BROX, BRPF1, BRPF3,
BRSK1, BRSK2, BRWD1, BRWD1-AS1, BSCL2, BSDC1, BSG, BSN, BSN-DT, BSX, BTAF1, BTBD1, BTBD10, BTBD17, BTBD19, BTBD8, BTD, BTF3, BTF3L4, BTG1, BTG2, BTG3, BTN2A3P, BTRC, BUB1,
BUB1B, BUB3, BUD13, BUD23, BUD31, BYSL, BZW1, BZW2, C10orf88, C11orf24, C11ORF48, C11orf58, C11orf65, C11orf68, C11orf71, C11orf91, C12orf43, C12orf57, C14orf119, C15orf40, C16orf46, C16orf86, C16orf95, C17orf100, C17orf107,
C17orf75, C18ORF21, C18orf32, C18orf54, C19orf25, C19orf33, C19orf47, C19orf48P, C19orf53, C19orf73, C19orf81, C1D, C1GALT1, C1orf159, C1orf174, C1orf198, C1orf21, C1orf210, C1orf220, C1orf35, C1orf50, C1orf52, C1orf53, C1orf56, C1orf74,
C1QBP, C1QC, C1QL1, C1QL4, C21orf58, C21orf91, C22orf39, C22orf46P, C2CD2, C2CD3, C2CD4D, C2CD5, C2orf15, C2orf42, C2orf68, C2orf69, C2orf76, C3, C3orf18, C3orf38, C3orf52, C4orf33, C4orf36, C4orf46, C5orf15,
C5orf22, C5orf24, C5orf34, C6orf132, C6orf141, C6orf52, C6orf89, C7orf25, C8G, C8orf33, C8orf58, C8orf76, C8orf82, C9orf163, C9orf40, C9orf43, C9orf72, C9orf78, C9orf85, CA11, CA5B, CA5BP1, CAAP1, CAB39, CAB39L,
CABLES2, CABYR, CACFD1, CACHD1, CACNA1G, CACNB3, CACNG3, CACTIN, CACUL1, CACYBP, CAD, CADM1, CADM2, CADPS, CADPS2, CAGE1, CALB1, CALCOCO1, CALCOCO2, CALM1, CALM2, CALM3, CALR, CALU, CAMK2D,
CAMK2G, CAMK2N1, CAMKK1, CAMKMT, CAMKV, CAMLG, CAMTA1, CAMTA2, CAND1, CAND2, CANX, CAP1, CAPN10, CAPN15, CAPN5, CAPN7, CAPNS1, CAPRIN1, CAPRIN2, CAPS2, CAPZA1, CAPZA2, CAPZB, CARD19, CARD8,
CARD8-AS1, CARF, CARHSP1, CARM1, CARMIL1, CARNMT1, CARS2, CASC15, CASC3, CASKIN1, CASKIN2, CASP2, CASP3, CASP6, CASP8AP2, CASP9, CAST, CASTOR1, CASTOR3P, CASZ1, CATSPER2P1, CATSPER4, CATSPERD, CATSPERE, CATSPERG,
CATSPERZ, CAVIN1, CBFA2T2, CBFB, CBL, CBLB, CBLC, CBLL1, CBLN3, CBR4, CBX1, CBX3, CBX5, CBX6, CBX7, CBX8, CBY1, CC2D1A, CC2D1B, CCAR1, CCAR2, CCBE1, CCDC102B, CCDC107, CCDC110,
CCDC12, CCDC121, CCDC124, CCDC126, CCDC127, CCDC13, CCDC134, CCDC137, CCDC14, CCDC142, CCDC146, CCDC148, CCDC15, CCDC150, CCDC157, CCDC159, CCDC163, CCDC167, CCDC169, CCDC169-SOHLH2, CCDC171, CCDC174, CCDC175, CCDC18, CCDC180,
CCDC186, CCDC191, CCDC24, CCDC25, CCDC28A, CCDC34, CCDC40, CCDC43, CCDC47, CCDC51, CCDC57, CCDC59, CCDC6, CCDC61, CCDC66, CCDC69, CCDC7, CCDC71, CCDC71L, CCDC77, CCDC8, CCDC80, CCDC82, CCDC83, CCDC85B,
CCDC85C, CCDC86, CCDC87, CCDC88A, CCDC88B, CCDC88C, CCDC9, CCDC90B, CCDC92, CCDC93, CCDC97, CCL27, CCM2, CCN1, CCN2, CCNA1, CCNA2, CCNB1, CCNB2, CCNC, CCND1, CCND3, CCNDBP1, CCNF, CCNG1,
CCNG2, CCNH, CCNI, CCNJ, CCNJL, CCNK, CCNL1, CCNL2, CCNQ, CCNT1, CCNT2, CCNYL1, CCP110, CCPG1, CCR10, CCS, CCSER2, CCT2, CCT3, CCT4, CCT5, CCT6B, CCT7, CCT8, CD151,
CD164, CD164L2, CD24, CD276, CD2AP, CD2BP2, CD320, CD40, CD46, CD55, CD63, CD68, CD72, CD82, CD99P1, CDADC1, CDC123, CDC14A, CDC16, CDC20, CDC23, CDC25A, CDC25B, CDC25C, CDC26,
CDC27, CDC34, CDC37, CDC37L1, CDC40, CDC42, CDC42BPA, CDC42BPB, CDC42BPG, CDC42EP2, CDC42EP3, CDC42EP4, CDC42SE1, CDC42SE2, CDC45, CDC5L, CDC6, CDC7, CDC73, CDCA2, CDCA3, CDCA4, CDCA5, CDCA7, CDCA7L,
CDCA8, CDCP1, CDH1, CDH10, CDH15, CDH24, CDH3, CDHR2, CDIN1, CDIP1, CDIPT, CDK1, CDK10, CDK12, CDK13, CDK16, CDK18, CDK19, CDK2, CDK20, CDK2AP2, CDK4, CDK5, CDK5R1, CDK5R2,
CDK5RAP1, CDK5RAP2, CDK5RAP3, CDK7, CDK8, CDK9, CDKL2, CDKL3, CDKL4, CDKN2AIP, CDKN2B, CDKN2D, CDKN3, CDNF, CDON, CDPF1, CDR2L, CDS1, CDS2, CDT1, CDV3, CEACAM1, CEBPB, CEBPG, CELF1,
CELF6, CELSR2, CELSR3, CEMIP, CEMP1, CEND1, CENPA, CENPBD1P, CENPE, CENPF, CENPH, CENPK, CENPL, CENPM, CENPN, CENPO, CENPP, CENPQ, CENPS, CENPS-CORT, CENPT, CENPU, CENPV, CENPW, CEP104,
CEP120, CEP126, CEP131, CEP135, CEP15, CEP152, CEP162, CEP170, CEP170B, CEP20, CEP250, CEP290, CEP295, CEP41, CEP43, CEP44, CEP57, CEP57L1, CEP63, CEP68, CEP70, CEP72, CEP76, CEP78, CEP83,
CEP85, CEP89, CEP95, CEPT1, CERCAM, CERS5, CERS6, CERT1, CES2, CETN3, CETN4P, CFAP119, CFAP20, CFAP20DC, CFAP210, CFAP221, CFAP251, CFAP263, CFAP276, CFAP298, CFAP300, CFAP36, CFAP410, CFAP418, CFAP43,
CFAP52, CFAP57, CFAP58, CFAP65, CFAP68, CFAP69, CFAP74, CFAP77, CFAP91, CFDP1, CFL1, CFL1P1, CFL2, CGB2, CGB7, CGGBP1, CGN, CGRRF1, CHAC1, CHAC2, CHAF1A, CHAF1B, CHCHD4, CHCHD5, CHCHD6,
CHCHD7, CHCT1, CHD1L, CHD2, CHD8, CHD9, CHEK1, CHEK2, CHERP, CHFR, CHKA, CHKB, CHKB-CPT1B, CHLSN, CHMP1B, CHMP2A, CHMP2B, CHMP3, CHMP4A, CHMP4B, CHMP5, CHN1, CHORDC1, CHP1, CHPF,
CHRAC1, CHRNA5, CHRNB1, CHRNB2, CHRNB4, CHST11, CHST12, CHST2, CHST6, CHTF18, CHTF8, CHTOP, CHUK, CIAO1, CIAO2A, CIAO2B, CIAO3, CIAPIN1, CIART, CIB1, CIB2, CIDECP1, CILK1, CILP2, CIMIP5,
CIP2A, CIPC, CIRBP, CIRBP-AS1, CISD1, CISD2, CISH, CIT, CITED2, CITED4, CIZ1, CKAP2, CKAP5, CKB, CKLF, CKLF-CMTM1, CKS1B, CKS2, CLASP1, CLASP2, CLCC1, CLCN2, CLCN3, CLCN6, CLCN7,
CLDN1, CLDN19, CLDN3, CLDN4, CLDN6, CLDN7, CLDN9, CLDND2, CLEC11A, CLEC16A, CLHC1, CLIC4, CLINT1, CLIP2, CLK2, CLK4, CLN3, CLN5, CLN6, CLNS1A, CLOCK, CLP1, CLPB, CLPP, CLPTM1,
CLPTM1L, CLPX, CLSPN, CLTA, CLTB, CLTC, CLTCL1, CLU, CLUL1, CLVS1, CLYBL, CMAS, CMC1, CMC2, CMSS1, CMTM4, CMTR1, CNBP, CNDP2, CNEP1R1, CNIH1, CNIH3, CNIH4, CNKSR1, CNKSR3,
CNN2, CNN3, CNNM2, CNOT1, CNOT10, CNOT12, CNOT2, CNOT3, CNOT4, CNOT6, CNOT6L, CNOT7, CNOT8, CNOT9, CNP, CNPPD1, CNPY2, CNPY3, CNPY4, CNTD1, CNTFR, CNTLN, CNTN4, CNTNAP5, CNTROB,
COA1, COA3, COA4, COA5, COA6, COA7, COA8, COASY, COBLL1, COG2, COG3, COG4, COG5, COG6, COG7, COG8, COIL, COL14A1, COL18A1, COL1A1, COL20A1, COL22A1, COL26A1, COL4A3, COL4A4,
COL4A5, COL4A6, COL5A1, COL6A4P1, COL9A2, COL9A3, COLGALT1, COMMD2, COMMD4, COMMD5, COMMD6, COMMD8, COMMD9, COMTD1, COP1, COPA, COPB2, COPE, COPG2, COPS2, COPS4, COPS5, COPS6, COPS7A, COPS7B,
COPS8, COPZ1, COQ10A, COQ10B, COQ3, COQ4, COQ5, COQ6, COQ7, COQ8A, COQ8B, COQ9, CORO1C, CORO2A, CORO6, CORO7, CORO7-PAM16, COTL1, COX10, COX11, COX14, COX15, COX16, COX17, COX18,
COX19, COX20, COX4I1, COX5A, COX5B, COX6A1, COX6B1, COX6B2, COX7A2, COX7A2L, COX7C, COX8A, COXFA4, COXFA4L2, CPAP, CPD, CPEB3, CPEB4, CPLANE2, CPLX2, CPNE1, CPNE2, CPNE3, CPNE4, CPNE7,
CPPED1, CPS1, CPSF1, CPSF2, CPSF3, CPSF4, CPT1C, CPT2, CPVL, CRABP2, CRADD, CRAT, CRB2, CRB3, CRBN, CRCP, CREB1, CREB3, CREB3L2, CREB3L3, CREB3L4, CREBBP, CREBL2, CREBRF, CREBZF,
CREG1, CRELD1, CRELD2, CREM, CRH, CRIPT, CRISPLD2, CRK, CRKL, CRLF3, CRLS1, CRNDE, CROCC, CROCCP3, CROT, CRTC1, CRTC2, CRY1, CRY2, CRYZL1, CS, CSAD, CSDE1, CSE1L, CSF3,
CSKMT, CSNK1A1, CSNK1D, CSNK1G1, CSNK1G2, CSNK2A1, CSPP1, CSRNP1, CSRNP2, CSRP2, CSTB, CSTF1, CSTF2T, CSTF3, CSTPP1, CT62, CTBS, CTC1, CTCF, CTDNEP1, CTDP1, CTDSP1, CTDSP2, CTDSPL, CTDSPL2,
CTF1, CTH, CTIF, CTNNB1, CTNNBIP1, CTNND2, CTNS, CTPS1, CTR9, CTSA, CTSC, CTSD, CTSV, CTTN, CTTNBP2NL, CTU1, CTU2, CTXN1, CUEDC2, CUL3, CUL4A, CUL5, CUL7, CUL9, CUTA,
CUTC, CUZD1, CWC15, CWC25, CWC27, CWF19L1, CXorf38, CXorf58, CXXC1, CXXC4, CYB561A3, CYB561D1, CYB561D2, CYB5A, CYB5B, CYB5D1, CYB5D2, CYB5R1, CYB5R3, CYB5R4, CYB5R5, CYBC1, CYBRD1, CYC1, CYCS,
CYLD, CYP1B1, CYP20A1, CYP46A1, CYP4V2, CYP51A1, CYREN, CYRIB, CYSRT1, CYSTM1, CYTH1, CYTH2, DAAM1, DAB2, DACT3, DAG1, DAGLA, DAGLB, DALRD3, DANCR, DAP, DAPK3, DARS1, DARS2, DAW1,
DAZAP1, DAZAP2, DBF4, DBF4B, DBI, DBIL5P, DBN1, DBP, DBR1, DBT, DBX1, DCAF1, DCAF10, DCAF11, DCAF12, DCAF13, DCAF15, DCAF16, DCAF17, DCAF4, DCAF5, DCAF6, DCAF7, DCAF8, DCAKD,
DCBLD2, DCDC1, DCK, DCLRE1A, DCLRE1B, DCLRE1C, DCP1A, DCP1B, DCP2, DCPH1, DCPS, DCTN1, DCTN2, DCTN4, DCTN5, DCTN6, DCTPP1, DCUN1D2, DCUN1D3, DCUN1D4, DCXR, DDA1, DDAH2, DDB1, DDB2,
DDI2, DDIAS, DDIT3, DDIT4, DDOST, DDRGK1, DDX1, DDX11, DDX12P, DDX17, DDX18, DDX19B, DDX20, DDX27, DDX28, DDX31, DDX39A, DDX39B, DDX3X, DDX41, DDX42, DDX46, DDX47, DDX49, DDX5,
DDX50, DDX51, DDX52, DDX54, DDX55, DDX56, DDX59, DDX6, DEAF1, DECR2, DEDD, DEDD2, DEF6, DEF8, DEGS1, DELE1, DENND10, DENND10P1, DENND2B, DENND2C, DENND3, DENND4A, DENND4B, DENND6A, DENR,
DEPDC1B, DEPDC4, DEPDC5, DEPDC7, DERA, DERL2, DERL3, DESI1, DESI2, DET1, DEXI, DFFA, DFFB, DGAT1, DGAT2, DGCR2, DGCR6, DGCR6L, DGCR8, DGKE, DGKQ, DGLUCY, DGUOK, DHCR7, DHDDS,
DHDH, DHFR, DHFR2, DHODH, DHPS, DHRS1, DHRS11, DHRS13, DHRS4, DHRS4-AS1, DHTKD1, DHX15, DHX29, DHX33, DHX34, DHX35, DHX36, DHX38, DHX40, DHX57, DHX8, DHX9, DIABLO, DIAPH1, DIAPH3,
DICER1, DICER1-AS1, DIDO1, DIMT1, DIO3, DIP2A, DIP2B, DIPK1B, DIPK2A, DIRC3, DIS3, DIS3L, DIS3L2, DISC1, DISP2, DISP3, DKK2, DKKL1, DLAT, DLD, DLEU1, DLEU2, DLEU7, DLG1, DLG2,
DLG4, DLGAP5, DLL1, DLL4, DLST, DLX3, DLX4, DMAC2, DMAC2L, DMAP1, DMC1, DMRT1, DMTF1, DMWD, DMXL1, DNA2, DNAAF1, DNAAF10, DNAAF19, DNAAF2, DNAAF3, DNAAF8, DNAH1, DNAH11, DNAH14,
DNAH3, DNAH7, DNAH9, DNAI1, DNAI4, DNAI7, DNAJA3, DNAJB1, DNAJB11, DNAJB12, DNAJB14, DNAJB2, DNAJB4, DNAJB5, DNAJB9, DNAJC1, DNAJC10, DNAJC11, DNAJC13, DNAJC14, DNAJC16, DNAJC18, DNAJC19, DNAJC2, DNAJC21,
DNAJC24, DNAJC25, DNAJC25-GNG10, DNAJC27, DNAJC27-AS1, DNAJC28, DNAJC3, DNAJC30, DNAJC4, DNAJC5, DNAJC6, DNAJC7, DNAJC8, DNAJC9, DNAJC9-AS1, DNAL4, DNASE1L2, DNASE2, DNLZ, DNM1, DNM1L, DNM2, DNM3, DNMBP, DNMT1,
DNMT3A, DNPEP, DNPH1, DNTTIP1, DNTTIP2, DOCK4, DOCK5, DOCK6, DOCK7, DOCK9, DOHH, DOK1, DOLK, DOLPP1, DONSON, DOP1A, DORIP1, DOT1L, DPAGT1, DPF1, DPF2, DPH1, DPH3, DPH6, DPH7,
DPM1, DPM2, DPM3, DPP3, DPP8, DPP9, DPPA2, DPPA4, DPY19L3, DPY19L4, DPY30, DPYD, DPYSL3, DPYSL5, DR1, DRAM2, DRAP1, DRAXIN, DRC10, DRC3, DRC8, DRC9, DRG1, DRG2, DROSHA,
DSCC1, DSE, DSEL, DSN1, DSTN, DSTYK, DTD1, DTL, DTNB, DTWD1, DTWD2, DTX4, DUS1L, DUS2, DUS3L, DUS4L, DUSP1, DUSP10, DUSP11, DUSP12, DUSP16, DUSP18, DUSP23, DUSP28, DUSP3,
DUSP5, DUSP6, DUSP7, DVL2, DXO, DYNC1H1, DYNC1I2, DYNC1LI1, DYNC1LI2, DYNC2I1, DYNC2I2, DYNLL1, DYNLRB1, DYNLT1, DYNLT2, DYNLT2B, DYNLT4, DYRK1A, DYRK1B, DYRK3, DZANK1, DZIP3, E2F1, E2F2, E2F3,
E2F6, E2F7, E2F8, E4F1, EAF1, EAF2, EAPP, EARS2, EBAG9, EBNA1BP2, EBPL, ECD, ECE2, ECEL1P2, ECH1, ECHDC1, ECHS1, ECI1, ECSIT, EDA, EDC4, EDEM1, EDEM2, EDEM3, EDF1,
EDN1, EDRF1, EEA1, EED, EEF1A1, EEF1AKMT1, EEF1AKMT2, EEF1AKMT3, EEF1B2, EEF1D, EEF1DP3, EEF1E1, EEF1E1-BLOC1S5, EEF1G, EEF2, EEF2K, EEF2KMT, EEFSEC, EEIG1, EEIG2, EEPD1, EFCAB10, EFCAB11, EFCAB12, EFCAB13,
EFCAB14, EFCAB6, EFCAB7, EFEMP2, EFHC1, EFHD1, EFNA4, EFNB1, EFNB2, EFNB3, EFTUD2, EGLN2, EGLN3, EGR1, EGR2, EGR4, EHBP1L1, EHD1, EHD2, EHD3, EHD4, EHMT1, EI24, EID2, EID2B,
EID3, EIF1, EIF1AD, EIF1B, EIF2A, EIF2AK1, EIF2AK3, EIF2AK4, EIF2B1, EIF2B2, EIF2B3, EIF2B4, EIF2B5, EIF2D, EIF2S1, EIF2S2, EIF2S3, EIF3A, EIF3B, EIF3D, EIF3E, EIF3F, EIF3G, EIF3H, EIF3K,
EIF3L, EIF3M, EIF4A1, EIF4A2, EIF4A3, EIF4B, EIF4E, EIF4E1B, EIF4E2, EIF4EBP1, EIF4EBP2, EIF4EBP3, EIF4ENIF1, EIF4G1, EIF4G2, EIF4G3, EIF4H, EIF5, EIF5A, EIF5A2, EIF5B, EIF6, EIPR1, ELAC2, ELAPOR1,
ELAVL2, ELAVL3, ELF3, ELK1, ELK4, ELL, ELL2, ELL3, ELMO2, ELMO3, ELMOD2, ELMOD3, ELOB, ELOC, ELOF1, ELOVL2, ELOVL3, ELOVL4, ELOVL6, ELOVL7, ELP2, ELP3, ELP5, ELP6, EMB,
EMBP1, EMC1, EMC10, EMC2, EMC3, EMC6, EMC7, EMC8, EMC9, EMD, EME1, EME2, EMG1, EML1, EML2, EML3, EML4, EMP2, EMSY, EMX2, ENAH, ENDOG, ENDOV, ENHO, ENKD1,
ENKUR, ENO1, ENO1-AS1, ENO4, ENOPH1, ENPP5, ENSA, ENTPD2, ENTPD3-AS1, ENTPD6, ENTPD7, ENTPD8, ENTR1, ENTREP3, ENY2, EOLA1, EOLA2, EP300, EP400, EP400P1, EPB41, EPB41L2, EPB41L4A, EPB41L4A-AS1, EPB41L5,
EPC1, EPC2, EPCAM, EPCIP-AS1, EPG5, EPHA10, EPHA4, EPHA7, EPHB1, EPHB3, EPHB4, EPHX2, EPHX3, EPM2A, EPM2AIP1, EPN3, EPOR, EPRS1, EPS15, EPS15L1, EPS8, ERAP1, ERBB2, ERBB3, ERC1,
ERC2, ERCC1, ERCC2, ERCC4, ERCC5, ERCC6, ERCC6L2, ERCC6L2-AS1, ERG28, ERGIC1, ERGIC2, ERGIC3, ERH, ERI1, ERICH1, ERICH6, ERLEC1, ERLIN1, ERLIN2, ERMAP, ERMARD, ERN1, ERO1B, ERP29, ERRFI1,
ERV3-1, ESCO1, ESCO2, ESD, ESF1, ESPL1, ESPNL, ESR2, ESRP1, ESRP2, ESRRA, ESS2, ESYT1, ESYT2, ETF1, ETFB, ETFDH, ETFRF1, ETNK1, ETV1, ETV2, ETV5, EVA1B, EVI5L, EWSR1,
EXD1, EXD2, EXD3, EXO1, EXOC1, EXOC2, EXOC4, EXOC6B, EXOC7, EXOC8, EXOG, EXOSC1, EXOSC10, EXOSC2, EXOSC4, EXOSC5, EXOSC6, EXOSC7, EXOSC8, EXOSC9, EXPH5, EXT1, EXT2, EXTL1, EXTL2,
EYA1, EYA3, EZH1, EZR, F11R, F2R, F2RL1, FAABTP, FAAH, FAAP100, FAAP24, FABP3, FABP5, FABP5P3, FADD, FADS1, FAF1, FAF2, FAHD1, FAM110A, FAM114A2, FAM117A, FAM117B, FAM124A, FAM131A,
FAM133B, FAM135A, FAM13B, FAM149B1, FAM151B, FAM156A, FAM161A, FAM161B, FAM162A, FAM167A, FAM167B, FAM168A, FAM171A2, FAM174C, FAM185A, FAM193B, FAM201A, FAM20B, FAM216A, FAM219A, FAM219B, FAM220A, FAM221A, FAM221B, FAM222A,
FAM222B, FAM227B, FAM234A, FAM234B, FAM3A, FAM3C, FAM43A, FAM50B, FAM53C, FAM76A, FAM76B, FAM86B1, FAM86C1P, FAM86C2P, FAM86DP, FAM86EP, FAM86FP, FAM86HP, FAM8A1, FAM91A1, FANCA, FANCC, FANCD2, FANCE, FANCF,
FANCG, FANCI, FANCL, FANCM, FARP2, FARS2, FARSB, FASN, FASTK, FASTKD1, FASTKD2, FASTKD4, FASTKD5, FAT4, FAU, FBF1, FBH1, FBL, FBLN1, FBN3, FBXL12, FBXL13, FBXL15, FBXL17, FBXL18,
FBXL19, FBXL19-AS1, FBXL20, FBXL3, FBXL4, FBXL5, FBXL6, FBXL7, FBXL8, FBXL9P, FBXO10, FBXO11, FBXO16, FBXO2, FBXO21, FBXO22, FBXO24, FBXO27, FBXO28, FBXO30, FBXO31, FBXO33, FBXO34, FBXO36, FBXO38,
FBXO40, FBXO42, FBXO43, FBXO44, FBXO45, FBXO46, FBXO47, FBXO48, FBXO5, FBXO7, FBXO8, FBXW11, FBXW2, FBXW4, FBXW5, FBXW7, FBXW8, FBXW9, FCF1, FCGRT, FCHO1, FCHO2, FCHSD1, FCHSD2, FCSK,
FDFT1, FDPS, FDX2, FDXACB1, FDXR, FEM1A, FEM1B, FEM1C, FEN1, FER, FERRY3, FGD6, FGF11, FGF14-IT1, FGF19, FGF2, FGF22, FGF8, FGFR1, FGFR1OP2, FGFR2, FGFR4, FGGY, FH, FHAD1,
FHIP1B, FHIT, FHOD1, FIBP, FICD, FIG4, FIMP1, FIP1L1, FIS1, FITM2, FIZ1, FKBP10, FKBP11, FKBP14, FKBP15, FKBP1A, FKBP1A-SDCBP2, FKBP1B, FKBP2, FKBP3, FKBP4, FKBP7, FKBPL, FLAD1, FLCN,
FLII, FLJ13224, FLJ30679, FLJ33534, FLJ37035, FLJ42351, FLNB, FLT3, FLT3LG, FLVCR1, FLVCR1-DT, FLYWCH1, FLYWCH2, FMC1, FMNL2, FMNL3, FN3KRP, FNBP1, FNBP1L, FNBP4, FNDC11, FNDC3B, FNDC5, FNIP1, FNTA,
FNTB, FOS, FOSB, FOSL1, FOXA3, FOXD2, FOXD3, FOXJ1, FOXJ3, FOXK2, FOXN2, FOXO3, FOXP1, FOXP4, FOXRED1, FOXRED2, FPGS, FPGT, FPGT-TNNI3K, FRA10AC1, FRAS1, FRAT1, FRAT2, FREM2, FRG1,
FRMD5, FRMD6-AS1, FRS2, FRS3, FRYL, FSAF1, FSCN1, FSIP1, FSIP2, FST, FSTL5, FTH1, FTL, FTSJ3, FUBP1, FUCA1, FUCA2, FUS, FUT2BP, FUT4, FUT8, FUT9, FUZ, FXN, FXR1,
FXR2, FXYD3, FYCO1, FYN, FZD1, FZD2, FZD4, FZD5, FZD6, FZD7, FZD8, FZD9, FZR1, G3BP1, G3BP2, G6PC3, G6PD, GAA, GAB2, GABARAP, GABARAPL1, GABARAPL2, GABPA, GABPB1, GABPB1-IT1,
GABPB2, GABRQ, GAD1, GADD45A, GADD45B, GADD45G, GADD45GIP1, GAK, GALC, GALK2, GALM, GALNS, GALNT13, GALNT18, GALNT3, GALNT4, GALNT7, GALR3, GAN, GANAB, GANC, GAPDH, GAPVD1, GAR1, GAREM1,
GARIN5A, GARRE1, GARS1, GART, GAS2L1, GAS2L3, GAS5, GATA3, GATAD1, GATAD2A, GATAD2B, GATB, GATC, GATD3, GBA1, GBA1LP, GBA2, GBE1, GBF1, GBGT1, GCA, GCAT, GCC1, GCDH, GCFC2,
GCH1, GCHFR, GCLC, GCLM, GCN1, GCSH, GDAP1, GDAP1L1, GDAP2, GDE1, GDF15, GDF9, GDI2, GDPD3, GDPD5, GDPGP1, GEM, GEMIN4, GEMIN5, GEMIN7, GEMIN8P4, GEN1, GET3, GET4, GFER,
GFM1, GFM2, GFOD1, GFOD2, GFOD3P, GFPT1, GFPT2, GFUS, GGA1, GGA2, GGA3, GGACT, GGCT, GGCX, GGN, GGNBP2, GGPS1, GGT7, GHDC, GHITM, GID4, GID8, GIGYF2, GIN1, GINM1,
GINS1, GINS2, GINS3, GINS4, GIPC1, GIPR, GIT1, GIT2, GK5, GLA, GLB1, GLB1L, GLCE, GLDC, GLG1, GLI1, GLI3, GLI4, GLIPR1L1, GLIPR1L2, GLIS2, GLMN, GLMP, GLO1, GLOD4,
GLRA3, GLRX3, GLRX5, GLS, GLT1D1, GLT8D1, GLUD1, GLUL, GLYCTK, GLYR1, GM2A, GMCL1, GMEB2, GMFB, GMIP, GMNN, GMPPA, GMPPB, GMPR2, GMPS, GNA11, GNA12, GNAI1, GNAI2, GNAI3,
GNAL, GNAO1-AS1, GNAQ, GNAT1, GNB1L, GNB2, GNG2, GNG3, GNG4, GNG5, GNG8, GNL2, GNL3, GNMT, GNPAT, GNPNAT1, GNPTG, GNRHR2, GNS, GOLGA1, GOLGA2, GOLGA3, GOLGA4, GOLGA5, GOLGA7,
GOLGA8B, GOLGB1, GOLM2, GOLPH3, GOLPH3L, GOLT1A, GOLT1B, GON7, GOPC, GORAB, GORASP2, GOSR1, GOSR2, GOT1, GOT2, GPAA1, GPALPP1, GPAM, GPATCH1, GPATCH11, GPATCH2, GPATCH2L, GPATCH3, GPATCH4, GPATCH8,
GPBP1, GPBP1L1, GPC2, GPC5, GPCPD1, GPD1L, GPD2, GPHN, GPN1, GPN2, GPN3, GPR108, GPR137, GPR137C, GPR148, GPR153, GPR155, GPR157, GPR158, GPR160, GPR180, GPR19, GPR3, GPR37, GPR37L1,
GPR62, GPR63, GPR78, GPRASP3, GPRC5B, GPRIN2, GPS2, GPT2, GPX1, GPX3, GPX4, GPX8, GRAMD1A, GRAMD1C, GRB2, GRHL2, GRHPR, GRIN3B, GRIPAP1, GRK4, GRK6, GRM1, GRM2, GRM3, GRM8,
GRN, GRPEL1, GRPEL2, GRSF1, GRWD1, GSE1, GSK3A, GSK3B, GSN, GSPT1, GSR, GSS, GSTA4, GSTCD, GSTM1, GSTM3, GSTM4, GSTO2, GSTP1, GSTZ1, GTF2A1, GTF2A2, GTF2B, GTF2E1, GTF2F1,
GTF2F2, GTF2H1, GTF2H3, GTF2H5, GTF2I, GTF2IRD2B, GTF3A, GTF3C1, GTF3C2, GTF3C3, GTF3C4, GTF3C5, GTF3C6, GTPBP1, GTPBP10, GTPBP2, GTPBP3, GTPBP4, GTPBP8, GTSE1, GTSE1-DT, GUCD1, GUF1, GUK1, GULP1,
GUSB, GUSBP1, GUSBP11, GYG1, GYS1, H1-0, H1-10, H1-10-AS1, H1-2, H1-3, H1-4, H1-5, H2AC11, H2AC12, H2AC13, H2AC14, H2AC15, H2AC16, H2AC17, H2AC20, H2AC21, H2AC25, H2AC4, H2AC6, H2AC7,
H2AC8, H2AJ, H2AX, H2AZ1, H2AZ2, H2BC10, H2BC11, H2BC12, H2BC13, H2BC14, H2BC15, H2BC17, H2BC18, H2BC21, H2BC26, H2BC4, H2BC5, H2BC6, H2BC7, H2BC8, H2BC9, H3-3A, H3-3B, H3C1, H3C10,
H3C11, H3C12, H3C13, H3C2, H3C4, H3C6, H3C7, H3C8, H3P6, H4C1, H4C11, H4C12, H4C13, H4C16, H4C2, H4C3, H4C4, H4C5, H4C6, H4C8, H4C9, H6PD, HAAO, HABP4, HACD2,
HACD3, HACE1, HACL1, HACL2, HADHA, HADHB, HAGH, HAP1, HAPLN3, HAPSTR1, HARBI1, HARS1, HARS2, HASPIN, HAT1, HAUS1, HAUS2, HAUS3, HAUS4, HAUS6, HAUS8, HAX1, HBEGF, HBP1, HBQ1,
HBS1L, HCFC1, HCFC1R1, HCFC2, HCG11, HCG18, HCG25, HCN2, HCN3, HCRT, HCST, HDAC1, HDAC11, HDAC2, HDAC3, HDAC4, HDAC5, HDAC6, HDDC2, HDDC3, HDGF, HDGFL2, HDGFL3, HDHD3, HDIP1

Gene set: SP4
Sp4 transcription factor.  (NCBI Entrez Gene Database, 6671)
Link: http://www.ncbi.nlm.nih.gov/gene/6671
